Set: Mast-Cell Sarcoma
Species: Homo sapiens
Database: Enrichr library DisGeNET
Set type: genes associated with a disease
Resource: https://www.disgenet.org

Genes (14):
- CAT (catalase)
- CCKBR (cholecystokinin B receptor)
- CCL11 (C-C motif chemokine ligand 11)
- COL17A1 (collagen type XVII alpha 1 chain)
- CXCL11 (C-X-C motif chemokine ligand 11)
- CXCL9 (C-X-C motif chemokine ligand 9)
- CYP2D6 (cytochrome P450 family 2 subfamily D member 6 (gene/pseudogene))
- IFNA6 (interferon alpha 6)
- IL4R (interleukin 4 receptor)
- KIT (KIT proto-oncogene, receptor tyrosine kinase)
- LAD1 (ladinin 1)
- NOS1 (nitric oxide synthase 1)
- NOS2 (nitric oxide synthase 2)
- SOD2 (superoxide dismutase 2)
